Organism: Homo sapiens
Source: miEAA, miRTarBase mature

microRNAs (2):
- hsa-miR-16-5p
- hsa-miR-30a-5p

microRNA set: ZFPL1
